microRNA set: CUACAGU
Species: Sus scrofa
Database: miEAA, miRBase Seed family mature

microRNAs (1):
ssc-miR-139-5p
